hydrolase activity, hydrolyzing N-glycosyl compounds
Mus musculus, Gene Ontology annotations

Catalysis of the hydrolysis of any N-glycosyl bond.

Identifier: GO:0016799
Parent terms: is a hydrolase activity, acting on glycosyl bonds
Child terms with annotated genes: ADP-ribosylarginine-[protein] hydrolase activity (2); NAD+ nucleosidase activity (4); purine nucleosidase activity (1); DNA N-glycosylase activity (12); NADP+ nucleosidase activity (1); NAD+ nucleosidase activity, cyclic ADP-ribose generating (11); 5-hydroxymethyl-dUMP N-hydrolase activity (2); ADP-ribosylserine-[protein] hydrolase activity (1); ADP-ribosylglutamate-[protein] hydrolase activity (3)
Aspect: molecular function
Evidence codes: IDA direct assay; IEA electronic annotation

Genes annotated directly (2):
- Man2a2 (mannosidase 2, alpha 2): enables, IDA PMID:16754854; IEA
- Man2a1 (mannosidase 2, alpha 1): enables, IDA PMID:16754854; IEA

Genes annotated directly: enables, IEA (5):
- Dnph1 (2'-deoxynucleoside 5'-phosphate N-hydrolase 1)
- Neil1 (nei endonuclease VIII-like 1 (E. coli))
- Neil2 (nei like 2 (E. coli))
- Neil3 (nei like 3 (E. coli))
- Ung (uracil DNA glycosylase)

Further genes annotated to more specific terms (30):
- Sarm1 (sterile alpha and HEAT/Armadillo motif containing 1)
- Macrod1 (mono-ADP ribosylhydrolase 1)
- Qng1 (Q-nucleotide N-glycosylase 1)
- Art5 (ADP-ribosyltransferase 5)
- Adprh (ADP-ribosylarginine hydrolase)
- Macrod2 (mono-ADP ribosylhydrolase 2)
- Il18r1 (interleukin 18 receptor 1)
- Adprs (ADP-ribosylserine hydrolase)
- Il1rl2 (interleukin 1 receptor-like 2)
- Nthl1 (nth (endonuclease III)-like 1 (E.coli))
- Mbd4 (methyl-CpG binding domain protein 4)
- Smug1 (single-strand selective monofunctional uracil DNA glycosylase)
- Pcna (proliferating cell nuclear antigen)
- Mutyh (mutY DNA glycosylase)
- Il1rl1 (interleukin 1 receptor-like 1)
- Oard1 (O-acyl-ADP-ribose deacylase 1)
- Tdg (thymine DNA glycosylase)
- Il1rapl1 (interleukin 1 receptor accessory protein-like 1)
- Il18rap (interleukin 18 receptor accessory protein)
- Cd38 (CD38 antigen)
- Dctd (dCMP deaminase)
- Mpg (N-methylpurine-DNA glycosylase)
- Sir2l1 (SIR2 antiphage like 1)
- Ogg1 (8-oxoguanine DNA-glycosylase 1)
- Bst1 (bone marrow stromal cell antigen 1)
- Il1r1 (interleukin 1 receptor, type I)
- Adprhl1 (ADP-ribosylhydrolase like 1)
- Art2b (ADP-ribosyltransferase 2b)
- Il1rapl2 (interleukin 1 receptor accessory protein-like 2)
- Il1rap (interleukin 1 receptor accessory protein)
